# BLOC-1 complex (GO:0031083)

Organism: Caenorhabditis elegans
Source: WormEnrichr library GO Cellular Component AutoRIF Predicted zscore
Set type: genes predicted for the term from their co-expression with genes already linked to it

Genes (200):
F13E9.13, bir-1, pycr-1, cest-2.1, rsp-6, nova-1, ufm-1, T07A9.15, ztf-29, ostf-4, F13E6.1, end-1, F49C12.11, Y55D5A.1, inx-2, praf-3, C07D10.5, mdt-18, rnst-2, lsy-22, snr-4, Y38E10A.28, F31E8.4, ppt-1, C06E1.1,
atg-18, ZK484.3, glb-26, blos-4, Y87G2A.18, prx-14, snr-3, cTel55X.1, T05H4.11, skr-1, emc-6, ceh-13, T05H10.4, clec-196, F48E3.6, D1044.1, ceh-41, ZK688.7, R04A9.7, dnj-14, rsp-2, dpy-30, sex-1, ttr-20, F52A8.1,
F25B4.4, bath-9, rpb-10, C06E2.5, F48F7.6, sri-18, sec-22, ubc-18, C40A11.6, cni-1, Y49F6C.2, nbet-1, F09F7.6, anat-1, alh-13, vhl-1, rsp-4, die-1, rpb-6, R07B7.10, cox-5A, rmd-2, Y17G9B.2, snu-13, F46E10.2,
F44A2.7, F13G3.10, F35E2.2, hsb-1, T28F2.2, crn-6, ned-8, copz-1, C25A1.1, spcs-1, sao-1, rsp-3, T23F2.5, rpb-7, hel-1, nhr-10, F57B10.8, sftb-6, fbxc-51, snrp-3, ugt-23, glo-1, lect-2, F19C6.5, T28C6.3,
Y65A5A.1, T16G12.4, atp-4, elt-7, his-72, htz-1, elof-1, prmt-6, ceh-21, C56E6.2, lgg-1, W09G3.8, dhhc-1, pqn-21, dad-1, dss-1, spcs-2, R05D7.7, vpat-1, R11G1.7, let-607, slrp-1, memb-1, dve-1, rnp-2,
dlc-1, fbxa-46, mig-2, ugt-49, C03D6.9, T20D4.19, chpf-1, ubc-3, C05D9.7, T03F6.3, Y37E11AM.2, R08B4.3, D1046.18, C03B1.13, C31H2.4, C02B10.4, C31H5.4, T28A11.22, C14C11.7, T24C12.3, atz-1, C16C10.4, drr-1, C40A11.2, T01C3.2,
hmg-1.1, flwr-1, F25G6.8, vang-1, hrg-13, sec-61.G, F13C5.2, E02D9.1, Y105C5B.9, gana-1, lnp-1, snr-1, cks-1, phip-1, asm-1, Y48A6B.3, ZK856.11, nssp-1, sav-1, slc-25A21, C02F5.12, F33E2.5, lgg-2, mag-1, rpb-12,
lsm-1, F14H12.6, snr-5, lelo-4, mzt-1, ttr-50, F36D3.1, F22B5.10, rer-1, T25D10.4, snpn-1, Y57A10A.14, prx-3, rab-14, C34D10.1, R04B3.2, rbx-1, C33G3.4, F25H2.4, tram-1, cpt-6, F59B2.3, ets-8, T19H5.4, psa-3
